Gene list: Mon1-Ccz1 complex
Species: Homo sapiens
Database: Enrichr library Jensen COMPARTMENTS
Set type: proteins located in a subcellular compartment
Resource: http://compartments.jensenlab.org/

Genes (18):
- CCZ1 (CCZ1 vacuolar protein trafficking and biogenesis associated)
- CCZ1B (CCZ1B vacuolar protein trafficking and biogenesis associated)
- CDC16 (cell division cycle 16)
- FUT2 (fucosyltransferase 2 (H blood group))
- HPS4 (HPS4 biogenesis of lysosomal organelles complex 3 subunit 2)
- MADD (MAP kinase activating death domain)
- MON1A (MON1 vesicular trafficking associated A)
- MON1B (MON1 vesicular trafficking associated B)
- NSF (N-ethylmaleimide sensitive factor, vesicle fusing ATPase)
- PI3 (peptidase inhibitor 3)
- PIK3C3 (phosphatidylinositol 3-kinase catalytic subunit type 3)
- RAB5A (RAB5A, member RAS oncogene family)
- RAB7A (RAB7A, member RAS oncogene family)
- RIC1 (RIC1 partner of RAB6A GEF complex)
- RPGR (retinitis pigmentosa GTPase regulator)
- USP6 (ubiquitin specific peptidase 6)
- VPS39 (VPS39 subunit of HOPS complex)
- VPS8 (VPS8 subunit of CORVET complex)
